GO term: positive regulation of synoviocyte proliferation
Species: Gallus gallus
Database: Gene Ontology annotations
Description: Any process that activates or increases the frequency, rate or extent of synoviocyte proliferation.
Identifier: GO:1901647
Synonyms: up regulation of synoviocyte proliferation; up-regulation of synoviocyte proliferation; upregulation of synoviocyte proliferation
Parent terms: is a positive regulation of epithelial cell proliferation; is a regulation of synoviocyte proliferation
Regulates: positively regulates synoviocyte proliferation
Aspect: biological process
Evidence codes: IBA biological aspect of ancestor

Genes annotated directly (1):
- SAAL1 (serum amyloid A like 1): involved in, IBA
